succinyl-CoA metabolic process
Candida albicans SC5314, Gene Ontology annotations

The chemical reactions and pathways involving succinyl-CoA, a compound composed of the monovalent acyl group 3-carboxypropanoyl, derived from succinic acid by loss of one OH group, linked to coenzyme A.

Identifier: GO:0006104
Synonyms: succinyl-CoA metabolism
Parent terms: is a acyl-CoA metabolic process
Aspect: biological process
Evidence codes: IBA biological aspect of ancestor

Genes annotated directly (1):
- LSC2 (succinate--CoA ligase (GDP-forming) subunit beta): involved in, IBA
